Chromosome 18
Homo sapiens, miEAA, miRBase Chromosomes mature

microRNAs (45):
hsa-miR-6788-5p, hsa-miR-4529-3p, hsa-miR-1-3p, hsa-miR-4743-5p, hsa-miR-4743-3p, hsa-miR-4320, hsa-miR-7153-5p, hsa-miR-4319, hsa-miR-4317, hsa-miR-3976, hsa-miR-3156-3p, hsa-miR-133a-3p, hsa-miR-7153-3p, hsa-miR-6788-3p, hsa-miR-4529-5p, hsa-miR-548av-3p, hsa-miR-320c, hsa-miR-122-5p, hsa-miR-3929, hsa-miR-4744, hsa-miR-122b-5p, hsa-miR-5011-5p, hsa-miR-548av-5p, hsa-miR-4318, hsa-miR-4741,
hsa-miR-5011-3p, hsa-miR-302f, hsa-miR-1539, hsa-miR-924, hsa-miR-3975, hsa-miR-5190, hsa-miR-8078, hsa-miR-133a-5p, hsa-miR-187-5p, hsa-miR-6718-5p, hsa-miR-4527, hsa-miR-122b-3p, hsa-miR-8057, hsa-miR-3156-5p, hsa-miR-5583-5p, hsa-miR-187-3p, hsa-miR-4526, hsa-miR-4528, hsa-miR-5583-3p, hsa-miR-122-3p
